Organism: Homo sapiens
Source: miEAA, miRTarBase mature

microRNAs (2):
hsa-miR-548i, hsa-miR-877-5p

microRNA set: ZBTB11
